Cerebral degeneration, unspecified
Homo sapiens, Enrichr library PheWeb 2019

Set type: genes mapped to variants associated with a trait
Resource: http://pheweb.sph.umich.edu/

Genes (12):
ACTR3B, AGAP1, ARHGAP6, CTD-2203A3.1, FRMD4A, KCNMB2, KDM5A, MAP3K15, MIR3667HG, NRXN1, SLC6A13, TMPRSS11E
